negative regulation of cell population proliferation (GO:0008285) (part 2 of 2)
Homo sapiens, miEAA, GO Annotations indirect mature

microRNAs, continued:
hsa-miR-4722-3p, hsa-miR-4722-5p, hsa-miR-4723-3p, hsa-miR-4723-5p, hsa-miR-4724-5p, hsa-miR-4725-3p, hsa-miR-4725-5p, hsa-miR-4726-3p, hsa-miR-4726-5p, hsa-miR-4727-3p, hsa-miR-4727-5p, hsa-miR-4728-3p, hsa-miR-4728-5p, hsa-miR-4729, hsa-miR-4731-3p, hsa-miR-4731-5p, hsa-miR-4732-3p, hsa-miR-4732-5p, hsa-miR-4733-3p, hsa-miR-4733-5p, hsa-miR-4734, hsa-miR-4735-5p, hsa-miR-4736, hsa-miR-4738-3p, hsa-miR-4738-5p,
hsa-miR-4739, hsa-miR-4740-3p, hsa-miR-4741, hsa-miR-4742-3p, hsa-miR-4742-5p, hsa-miR-4743-3p, hsa-miR-4743-5p, hsa-miR-4744, hsa-miR-4745-5p, hsa-miR-4746-3p, hsa-miR-4746-5p, hsa-miR-4747-5p, hsa-miR-4748, hsa-miR-4749-3p, hsa-miR-4749-5p, hsa-miR-4750-3p, hsa-miR-4751, hsa-miR-4752, hsa-miR-4753-3p, hsa-miR-4753-5p, hsa-miR-4755-3p, hsa-miR-4755-5p, hsa-miR-4756-3p, hsa-miR-4756-5p, hsa-miR-4758-3p,
hsa-miR-4760-3p, hsa-miR-4761-3p, hsa-miR-4761-5p, hsa-miR-4762-3p, hsa-miR-4762-5p, hsa-miR-4763-3p, hsa-miR-4764-5p, hsa-miR-4765, hsa-miR-4766-3p, hsa-miR-4766-5p, hsa-miR-4767, hsa-miR-4768-3p, hsa-miR-4768-5p, hsa-miR-4769-3p, hsa-miR-4769-5p, hsa-miR-4772-3p, hsa-miR-4773, hsa-miR-4775, hsa-miR-4776-3p, hsa-miR-4777-5p, hsa-miR-4778-3p, hsa-miR-4778-5p, hsa-miR-4779, hsa-miR-4780, hsa-miR-4781-3p,
hsa-miR-4782-3p, hsa-miR-4782-5p, hsa-miR-4783-3p, hsa-miR-4784, hsa-miR-4785, hsa-miR-4786-3p, hsa-miR-4786-5p, hsa-miR-4787-3p, hsa-miR-4789-3p, hsa-miR-4789-5p, hsa-miR-4790-3p, hsa-miR-4790-5p, hsa-miR-4791, hsa-miR-4793-3p, hsa-miR-4793-5p, hsa-miR-4794, hsa-miR-4795-5p, hsa-miR-4796-3p, hsa-miR-4797-5p, hsa-miR-4798-5p, hsa-miR-4799-3p, hsa-miR-4799-5p, hsa-miR-4800-5p, hsa-miR-4801, hsa-miR-4802-3p,
hsa-miR-4802-5p, hsa-miR-4803, hsa-miR-4804-3p, hsa-miR-483-3p, hsa-miR-483-5p, hsa-miR-484, hsa-miR-485-3p, hsa-miR-485-5p, hsa-miR-486-3p, hsa-miR-486-5p, hsa-miR-487a-3p, hsa-miR-487a-5p, hsa-miR-487b-3p, hsa-miR-487b-5p, hsa-miR-488-5p, hsa-miR-489-3p, hsa-miR-490-5p, hsa-miR-491-3p, hsa-miR-491-5p, hsa-miR-492, hsa-miR-493-3p, hsa-miR-493-5p, hsa-miR-494-3p, hsa-miR-494-5p, hsa-miR-495-3p,
hsa-miR-495-5p, hsa-miR-496, hsa-miR-497-5p, hsa-miR-498-5p, hsa-miR-4999-3p, hsa-miR-4999-5p, hsa-miR-499a-3p, hsa-miR-499a-5p, hsa-miR-499b-3p, hsa-miR-5000-3p, hsa-miR-5001-5p, hsa-miR-5002-3p, hsa-miR-5002-5p, hsa-miR-5003-3p, hsa-miR-5003-5p, hsa-miR-5004-5p, hsa-miR-5006-3p, hsa-miR-5006-5p, hsa-miR-5007-5p, hsa-miR-5008-3p, hsa-miR-5008-5p, hsa-miR-5009-5p, hsa-miR-500a-3p, hsa-miR-500a-5p, hsa-miR-500b-3p,
hsa-miR-501-3p, hsa-miR-501-5p, hsa-miR-5010-3p, hsa-miR-5010-5p, hsa-miR-5011-3p, hsa-miR-5011-5p, hsa-miR-502-3p, hsa-miR-502-5p, hsa-miR-503-3p, hsa-miR-503-5p, hsa-miR-504-3p, hsa-miR-504-5p, hsa-miR-5047, hsa-miR-505-3p, hsa-miR-505-5p, hsa-miR-506-3p, hsa-miR-506-5p, hsa-miR-507, hsa-miR-508-3p, hsa-miR-508-5p, hsa-miR-5087, hsa-miR-5088-3p, hsa-miR-5089-5p, hsa-miR-509-3-5p, hsa-miR-509-3p,
hsa-miR-509-5p, hsa-miR-5091, hsa-miR-5092, hsa-miR-5093, hsa-miR-510-3p, hsa-miR-510-5p, hsa-miR-5100, hsa-miR-511-3p, hsa-miR-511-5p, hsa-miR-512-3p, hsa-miR-512-5p, hsa-miR-513a-3p, hsa-miR-513a-5p, hsa-miR-513b-3p, hsa-miR-513b-5p, hsa-miR-513c-3p, hsa-miR-513c-5p, hsa-miR-514a-3p, hsa-miR-514b-3p, hsa-miR-514b-5p, hsa-miR-515-3p, hsa-miR-515-5p, hsa-miR-516a-3p, hsa-miR-516b-3p, hsa-miR-516b-5p,
hsa-miR-517a-3p, hsa-miR-517b-3p, hsa-miR-517c-3p, hsa-miR-5186, hsa-miR-5187-5p, hsa-miR-5189-3p, hsa-miR-5189-5p, hsa-miR-518a-5p, hsa-miR-518c-3p, hsa-miR-518d-5p, hsa-miR-518e-5p, hsa-miR-518f-5p, hsa-miR-5190, hsa-miR-5191, hsa-miR-5192, hsa-miR-5193, hsa-miR-5195-3p, hsa-miR-5196-3p, hsa-miR-5196-5p, hsa-miR-5197-3p, hsa-miR-5197-5p, hsa-miR-519a-3p, hsa-miR-519a-5p, hsa-miR-519b-3p, hsa-miR-519b-5p,
hsa-miR-519c-3p, hsa-miR-519c-5p, hsa-miR-519d-3p, hsa-miR-519d-5p, hsa-miR-519e-3p, hsa-miR-519e-5p, hsa-miR-520a-3p, hsa-miR-520a-5p, hsa-miR-520b-3p, hsa-miR-520c-3p, hsa-miR-520c-5p, hsa-miR-520d-3p, hsa-miR-520d-5p, hsa-miR-520e-3p, hsa-miR-520f-3p, hsa-miR-520f-5p, hsa-miR-520g-3p, hsa-miR-520g-5p, hsa-miR-520h, hsa-miR-522-3p, hsa-miR-522-5p, hsa-miR-523-5p, hsa-miR-524-3p, hsa-miR-524-5p, hsa-miR-525-3p,
hsa-miR-525-5p, hsa-miR-526a-5p, hsa-miR-526b-3p, hsa-miR-526b-5p, hsa-miR-527, hsa-miR-532-3p, hsa-miR-532-5p, hsa-miR-539-3p, hsa-miR-539-5p, hsa-miR-541-3p, hsa-miR-541-5p, hsa-miR-542-3p, hsa-miR-543, hsa-miR-544a, hsa-miR-544b, hsa-miR-545-3p, hsa-miR-545-5p, hsa-miR-548a-3p, hsa-miR-548a-5p, hsa-miR-548aa, hsa-miR-548ab, hsa-miR-548ac, hsa-miR-548ad-3p, hsa-miR-548ad-5p, hsa-miR-548ae-3p,
hsa-miR-548ae-5p, hsa-miR-548ag, hsa-miR-548ah-3p, hsa-miR-548ah-5p, hsa-miR-548ai, hsa-miR-548aj-3p, hsa-miR-548aj-5p, hsa-miR-548ak, hsa-miR-548al, hsa-miR-548am-3p, hsa-miR-548am-5p, hsa-miR-548an, hsa-miR-548ao-3p, hsa-miR-548ao-5p, hsa-miR-548ap-3p, hsa-miR-548ap-5p, hsa-miR-548aq-3p, hsa-miR-548aq-5p, hsa-miR-548ar-3p, hsa-miR-548ar-5p, hsa-miR-548as-3p, hsa-miR-548as-5p, hsa-miR-548at-3p, hsa-miR-548at-5p, hsa-miR-548au-3p,
hsa-miR-548au-5p, hsa-miR-548av-3p, hsa-miR-548av-5p, hsa-miR-548aw, hsa-miR-548ax, hsa-miR-548ay-3p, hsa-miR-548ay-5p, hsa-miR-548az-3p, hsa-miR-548az-5p, hsa-miR-548b-3p, hsa-miR-548b-5p, hsa-miR-548ba, hsa-miR-548bb-3p, hsa-miR-548bb-5p, hsa-miR-548c-3p, hsa-miR-548c-5p, hsa-miR-548d-3p, hsa-miR-548d-5p, hsa-miR-548e-3p, hsa-miR-548e-5p, hsa-miR-548f-3p, hsa-miR-548f-5p, hsa-miR-548g-3p, hsa-miR-548g-5p, hsa-miR-548h-3p,
hsa-miR-548h-5p, hsa-miR-548i, hsa-miR-548j-3p, hsa-miR-548j-5p, hsa-miR-548k, hsa-miR-548l, hsa-miR-548m, hsa-miR-548n, hsa-miR-548o-3p, hsa-miR-548o-5p, hsa-miR-548p, hsa-miR-548q, hsa-miR-548s, hsa-miR-548t-3p, hsa-miR-548t-5p, hsa-miR-548u, hsa-miR-548v, hsa-miR-548w, hsa-miR-548x-3p, hsa-miR-548x-5p, hsa-miR-548y, hsa-miR-548z, hsa-miR-550a-3p, hsa-miR-550b-2-5p, hsa-miR-551b-5p,
hsa-miR-552-3p, hsa-miR-552-5p, hsa-miR-554, hsa-miR-555, hsa-miR-556-3p, hsa-miR-556-5p, hsa-miR-557, hsa-miR-5571-3p, hsa-miR-5571-5p, hsa-miR-5572, hsa-miR-5579-3p, hsa-miR-5579-5p, hsa-miR-558, hsa-miR-5580-3p, hsa-miR-5581-3p, hsa-miR-5581-5p, hsa-miR-5582-3p, hsa-miR-5582-5p, hsa-miR-5583-5p, hsa-miR-5584-3p, hsa-miR-5584-5p, hsa-miR-5585-3p, hsa-miR-5586-3p, hsa-miR-5586-5p, hsa-miR-5587-3p,
hsa-miR-5587-5p, hsa-miR-5588-3p, hsa-miR-5588-5p, hsa-miR-5589-3p, hsa-miR-5589-5p, hsa-miR-559, hsa-miR-5590-3p, hsa-miR-5590-5p, hsa-miR-5591-3p, hsa-miR-5591-5p, hsa-miR-561-3p, hsa-miR-561-5p, hsa-miR-562, hsa-miR-563, hsa-miR-564, hsa-miR-567, hsa-miR-568, hsa-miR-5680, hsa-miR-5681a, hsa-miR-5681b, hsa-miR-5682, hsa-miR-5683, hsa-miR-5684, hsa-miR-5685, hsa-miR-5688,
hsa-miR-5689, hsa-miR-5690, hsa-miR-5691, hsa-miR-5692a, hsa-miR-5692b, hsa-miR-5692c, hsa-miR-5693, hsa-miR-5694, hsa-miR-5695, hsa-miR-5696, hsa-miR-5697, hsa-miR-5698, hsa-miR-5699-3p, hsa-miR-5699-5p, hsa-miR-570-3p, hsa-miR-570-5p, hsa-miR-5701, hsa-miR-5702, hsa-miR-5703, hsa-miR-5706, hsa-miR-571, hsa-miR-572, hsa-miR-573, hsa-miR-5739, hsa-miR-574-3p,
hsa-miR-574-5p, hsa-miR-575, hsa-miR-576-3p, hsa-miR-576-5p, hsa-miR-577, hsa-miR-578, hsa-miR-5787, hsa-miR-579-3p, hsa-miR-580-3p, hsa-miR-581, hsa-miR-582-3p, hsa-miR-582-5p, hsa-miR-583, hsa-miR-584-3p, hsa-miR-584-5p, hsa-miR-585-3p, hsa-miR-585-5p, hsa-miR-586, hsa-miR-588, hsa-miR-589-3p, hsa-miR-590-3p, hsa-miR-590-5p, hsa-miR-591, hsa-miR-592, hsa-miR-593-3p,
hsa-miR-593-5p, hsa-miR-595, hsa-miR-596, hsa-miR-597-5p, hsa-miR-598-3p, hsa-miR-599, hsa-miR-600, hsa-miR-602, hsa-miR-603, hsa-miR-604, hsa-miR-605-3p, hsa-miR-605-5p, hsa-miR-6068, hsa-miR-6069, hsa-miR-607, hsa-miR-6071, hsa-miR-6073, hsa-miR-6074, hsa-miR-6075, hsa-miR-6076, hsa-miR-6077, hsa-miR-6078, hsa-miR-608, hsa-miR-6081, hsa-miR-6082,
hsa-miR-6083, hsa-miR-6085, hsa-miR-6086, hsa-miR-6089, hsa-miR-609, hsa-miR-6090, hsa-miR-610, hsa-miR-612, hsa-miR-6124, hsa-miR-6125, hsa-miR-6126, hsa-miR-6127, hsa-miR-6129, hsa-miR-6130, hsa-miR-6131, hsa-miR-6132, hsa-miR-6133, hsa-miR-6134, hsa-miR-614, hsa-miR-615-3p, hsa-miR-615-5p, hsa-miR-616-5p, hsa-miR-6165, hsa-miR-618, hsa-miR-619-3p,
hsa-miR-619-5p, hsa-miR-620, hsa-miR-621, hsa-miR-622, hsa-miR-623, hsa-miR-624-3p, hsa-miR-624-5p, hsa-miR-625-3p, hsa-miR-625-5p, hsa-miR-626, hsa-miR-627-3p, hsa-miR-627-5p, hsa-miR-628-5p, hsa-miR-629-3p, hsa-miR-629-5p, hsa-miR-630, hsa-miR-631, hsa-miR-632, hsa-miR-633, hsa-miR-634, hsa-miR-635, hsa-miR-636, hsa-miR-637, hsa-miR-638, hsa-miR-639,
hsa-miR-640, hsa-miR-641, hsa-miR-642a-3p, hsa-miR-642a-5p, hsa-miR-642b-3p, hsa-miR-642b-5p, hsa-miR-643, hsa-miR-644a, hsa-miR-645, hsa-miR-646, hsa-miR-647, hsa-miR-648, hsa-miR-649, hsa-miR-6499-3p, hsa-miR-6499-5p, hsa-miR-650, hsa-miR-6500-3p, hsa-miR-6500-5p, hsa-miR-6501-3p, hsa-miR-6501-5p, hsa-miR-6502-3p, hsa-miR-6502-5p, hsa-miR-6503-5p, hsa-miR-6504-3p, hsa-miR-6504-5p,
hsa-miR-6505-5p, hsa-miR-6506-5p, hsa-miR-6507-3p, hsa-miR-6507-5p, hsa-miR-6508-3p, hsa-miR-6508-5p, hsa-miR-6509-3p, hsa-miR-6509-5p, hsa-miR-651-3p, hsa-miR-651-5p, hsa-miR-6510-5p, hsa-miR-6511a-3p, hsa-miR-6511a-5p, hsa-miR-6511b-3p, hsa-miR-6511b-5p, hsa-miR-6512-3p, hsa-miR-6512-5p, hsa-miR-6513-3p, hsa-miR-6513-5p, hsa-miR-6514-3p, hsa-miR-6514-5p, hsa-miR-6515-3p, hsa-miR-6515-5p, hsa-miR-6516-3p, hsa-miR-6516-5p,
hsa-miR-652-3p, hsa-miR-652-5p, hsa-miR-653-3p, hsa-miR-653-5p, hsa-miR-654-3p, hsa-miR-654-5p, hsa-miR-655-3p, hsa-miR-656-3p, hsa-miR-657, hsa-miR-658, hsa-miR-659-3p, hsa-miR-660-3p, hsa-miR-660-5p, hsa-miR-661, hsa-miR-662, hsa-miR-663a, hsa-miR-663b, hsa-miR-664a-3p, hsa-miR-664a-5p, hsa-miR-664b-3p, hsa-miR-664b-5p, hsa-miR-665, hsa-miR-670-3p, hsa-miR-670-5p, hsa-miR-671-5p,
hsa-miR-6715a-3p, hsa-miR-6715b-3p, hsa-miR-6716-3p, hsa-miR-6717-5p, hsa-miR-6720-5p, hsa-miR-6721-5p, hsa-miR-6722-3p, hsa-miR-6722-5p, hsa-miR-6724-5p, hsa-miR-6726-5p, hsa-miR-6727-3p, hsa-miR-6728-3p, hsa-miR-6729-3p, hsa-miR-6729-5p, hsa-miR-6730-5p, hsa-miR-6731-3p, hsa-miR-6731-5p, hsa-miR-6732-3p, hsa-miR-6732-5p, hsa-miR-6733-3p, hsa-miR-6733-5p, hsa-miR-6734-3p, hsa-miR-6734-5p, hsa-miR-6735-3p, hsa-miR-6735-5p,
hsa-miR-6736-3p, hsa-miR-6736-5p, hsa-miR-6737-3p, hsa-miR-6737-5p, hsa-miR-6739-5p, hsa-miR-6740-5p, hsa-miR-6741-3p, hsa-miR-6741-5p, hsa-miR-6742-3p, hsa-miR-6742-5p, hsa-miR-6743-5p, hsa-miR-6744-5p, hsa-miR-6745, hsa-miR-6746-3p, hsa-miR-6746-5p, hsa-miR-6747-3p, hsa-miR-6747-5p, hsa-miR-6748-3p, hsa-miR-6748-5p, hsa-miR-6749-3p, hsa-miR-6749-5p, hsa-miR-675-3p, hsa-miR-675-5p, hsa-miR-6750-3p, hsa-miR-6750-5p,
hsa-miR-6751-3p, hsa-miR-6751-5p, hsa-miR-6752-3p, hsa-miR-6752-5p, hsa-miR-6753-3p, hsa-miR-6753-5p, hsa-miR-6754-3p, hsa-miR-6754-5p, hsa-miR-6755-3p, hsa-miR-6755-5p, hsa-miR-6756-3p, hsa-miR-6756-5p, hsa-miR-6757-3p, hsa-miR-6757-5p, hsa-miR-6758-3p, hsa-miR-6758-5p, hsa-miR-6759-3p, hsa-miR-6759-5p, hsa-miR-676-3p, hsa-miR-676-5p, hsa-miR-6760-3p, hsa-miR-6760-5p, hsa-miR-6761-3p, hsa-miR-6761-5p, hsa-miR-6762-5p,
hsa-miR-6763-3p, hsa-miR-6763-5p, hsa-miR-6764-3p, hsa-miR-6764-5p, hsa-miR-6765-3p, hsa-miR-6765-5p, hsa-miR-6766-3p, hsa-miR-6766-5p, hsa-miR-6767-3p, hsa-miR-6768-3p, hsa-miR-6768-5p, hsa-miR-6769a-3p, hsa-miR-6769a-5p, hsa-miR-6769b-3p, hsa-miR-6769b-5p, hsa-miR-6770-3p, hsa-miR-6770-5p, hsa-miR-6771-3p, hsa-miR-6771-5p, hsa-miR-6772-5p, hsa-miR-6773-5p, hsa-miR-6774-5p, hsa-miR-6776-5p, hsa-miR-6777-3p, hsa-miR-6777-5p,
hsa-miR-6778-3p, hsa-miR-6778-5p, hsa-miR-6779-3p, hsa-miR-6779-5p, hsa-miR-6780a-3p, hsa-miR-6780a-5p, hsa-miR-6780b-3p, hsa-miR-6780b-5p, hsa-miR-6781-5p, hsa-miR-6782-3p, hsa-miR-6783-3p, hsa-miR-6783-5p, hsa-miR-6784-3p, hsa-miR-6785-5p, hsa-miR-6786-3p, hsa-miR-6786-5p, hsa-miR-6787-3p, hsa-miR-6787-5p, hsa-miR-6788-3p, hsa-miR-6788-5p, hsa-miR-6789-5p, hsa-miR-6790-3p, hsa-miR-6790-5p, hsa-miR-6791-3p, hsa-miR-6791-5p,
hsa-miR-6792-3p, hsa-miR-6792-5p, hsa-miR-6793-3p, hsa-miR-6793-5p, hsa-miR-6794-3p, hsa-miR-6794-5p, hsa-miR-6795-3p, hsa-miR-6795-5p, hsa-miR-6796-3p, hsa-miR-6796-5p, hsa-miR-6797-3p, hsa-miR-6797-5p, hsa-miR-6798-3p, hsa-miR-6798-5p, hsa-miR-6799-3p, hsa-miR-6799-5p, hsa-miR-6800-5p, hsa-miR-6801-3p, hsa-miR-6801-5p, hsa-miR-6802-3p, hsa-miR-6802-5p, hsa-miR-6803-3p, hsa-miR-6803-5p, hsa-miR-6804-3p, hsa-miR-6804-5p,
hsa-miR-6805-3p, hsa-miR-6805-5p, hsa-miR-6806-3p, hsa-miR-6807-3p, hsa-miR-6807-5p, hsa-miR-6808-5p, hsa-miR-6809-3p, hsa-miR-6809-5p, hsa-miR-6810-3p, hsa-miR-6810-5p, hsa-miR-6811-3p, hsa-miR-6811-5p, hsa-miR-6812-3p, hsa-miR-6812-5p, hsa-miR-6813-3p, hsa-miR-6813-5p, hsa-miR-6814-3p, hsa-miR-6814-5p, hsa-miR-6815-3p, hsa-miR-6815-5p, hsa-miR-6816-3p, hsa-miR-6816-5p, hsa-miR-6817-3p, hsa-miR-6817-5p, hsa-miR-6818-3p,
hsa-miR-6818-5p, hsa-miR-6819-3p, hsa-miR-6819-5p, hsa-miR-6820-3p, hsa-miR-6820-5p, hsa-miR-6821-3p, hsa-miR-6822-3p, hsa-miR-6822-5p, hsa-miR-6823-3p, hsa-miR-6823-5p, hsa-miR-6824-5p, hsa-miR-6825-3p, hsa-miR-6825-5p, hsa-miR-6826-3p, hsa-miR-6826-5p, hsa-miR-6827-3p, hsa-miR-6827-5p, hsa-miR-6828-3p, hsa-miR-6828-5p, hsa-miR-6829-3p, hsa-miR-6829-5p, hsa-miR-6830-3p, hsa-miR-6831-5p, hsa-miR-6832-3p, hsa-miR-6832-5p,
hsa-miR-6833-3p, hsa-miR-6833-5p, hsa-miR-6834-5p, hsa-miR-6835-3p, hsa-miR-6835-5p, hsa-miR-6836-5p, hsa-miR-6837-3p, hsa-miR-6837-5p, hsa-miR-6838-5p, hsa-miR-6839-3p, hsa-miR-6839-5p, hsa-miR-6840-3p, hsa-miR-6841-5p, hsa-miR-6842-3p, hsa-miR-6842-5p, hsa-miR-6843-3p, hsa-miR-6844, hsa-miR-6845-3p, hsa-miR-6845-5p, hsa-miR-6846-3p, hsa-miR-6846-5p, hsa-miR-6847-3p, hsa-miR-6847-5p, hsa-miR-6848-3p, hsa-miR-6848-5p,
hsa-miR-6849-3p, hsa-miR-6849-5p, hsa-miR-6850-3p, hsa-miR-6850-5p, hsa-miR-6851-5p, hsa-miR-6852-3p, hsa-miR-6852-5p, hsa-miR-6853-3p, hsa-miR-6853-5p, hsa-miR-6854-3p, hsa-miR-6854-5p, hsa-miR-6855-3p, hsa-miR-6855-5p, hsa-miR-6856-3p, hsa-miR-6856-5p, hsa-miR-6857-3p, hsa-miR-6857-5p, hsa-miR-6858-3p, hsa-miR-6858-5p, hsa-miR-6859-3p, hsa-miR-6859-5p, hsa-miR-6860, hsa-miR-6861-3p, hsa-miR-6861-5p, hsa-miR-6862-3p,
hsa-miR-6862-5p, hsa-miR-6864-3p, hsa-miR-6864-5p, hsa-miR-6865-3p, hsa-miR-6865-5p, hsa-miR-6866-3p, hsa-miR-6866-5p, hsa-miR-6867-3p, hsa-miR-6867-5p, hsa-miR-6868-3p, hsa-miR-6868-5p, hsa-miR-6869-3p, hsa-miR-6870-3p, hsa-miR-6870-5p, hsa-miR-6871-3p, hsa-miR-6871-5p, hsa-miR-6872-3p, hsa-miR-6872-5p, hsa-miR-6873-3p, hsa-miR-6873-5p, hsa-miR-6874-3p, hsa-miR-6874-5p, hsa-miR-6875-3p, hsa-miR-6875-5p, hsa-miR-6876-3p,
hsa-miR-6876-5p, hsa-miR-6877-3p, hsa-miR-6877-5p, hsa-miR-6878-5p, hsa-miR-6879-5p, hsa-miR-6880-3p, hsa-miR-6880-5p, hsa-miR-6881-3p, hsa-miR-6882-3p, hsa-miR-6882-5p, hsa-miR-6883-5p, hsa-miR-6884-3p, hsa-miR-6884-5p, hsa-miR-6885-3p, hsa-miR-6885-5p, hsa-miR-6886-3p, hsa-miR-6887-3p, hsa-miR-6887-5p, hsa-miR-6888-3p, hsa-miR-6888-5p, hsa-miR-6889-3p, hsa-miR-6889-5p, hsa-miR-6890-3p, hsa-miR-6890-5p, hsa-miR-6891-5p,
hsa-miR-6892-3p, hsa-miR-6892-5p, hsa-miR-6893-3p, hsa-miR-6893-5p, hsa-miR-6894-3p, hsa-miR-6894-5p, hsa-miR-6895-3p, hsa-miR-6895-5p, hsa-miR-7-1-3p, hsa-miR-7-2-3p, hsa-miR-7-5p, hsa-miR-708-5p, hsa-miR-7106-3p, hsa-miR-7106-5p, hsa-miR-7107-3p, hsa-miR-7107-5p, hsa-miR-7108-5p, hsa-miR-7109-5p, hsa-miR-711, hsa-miR-7110-3p, hsa-miR-7110-5p, hsa-miR-7111-3p, hsa-miR-7111-5p, hsa-miR-7112-3p, hsa-miR-7112-5p,
hsa-miR-7113-3p, hsa-miR-7113-5p, hsa-miR-7114-5p, hsa-miR-7150, hsa-miR-7151-3p, hsa-miR-7151-5p, hsa-miR-7152-3p, hsa-miR-7152-5p, hsa-miR-7153-5p, hsa-miR-7154-3p, hsa-miR-7154-5p, hsa-miR-7155-3p, hsa-miR-7155-5p, hsa-miR-7156-3p, hsa-miR-7157-3p, hsa-miR-7157-5p, hsa-miR-7158-3p, hsa-miR-7158-5p, hsa-miR-7159-3p, hsa-miR-7159-5p, hsa-miR-7160-3p, hsa-miR-7160-5p, hsa-miR-7161-3p, hsa-miR-7161-5p, hsa-miR-7162-3p,
hsa-miR-7162-5p, hsa-miR-718, hsa-miR-744-3p, hsa-miR-744-5p, hsa-miR-7515, hsa-miR-758-3p, hsa-miR-758-5p, hsa-miR-759, hsa-miR-760, hsa-miR-761, hsa-miR-762, hsa-miR-764, hsa-miR-765, hsa-miR-766-3p, hsa-miR-766-5p, hsa-miR-767-3p, hsa-miR-767-5p, hsa-miR-769-3p, hsa-miR-769-5p, hsa-miR-770-5p, hsa-miR-7703, hsa-miR-7704, hsa-miR-7843-3p, hsa-miR-7843-5p, hsa-miR-7844-5p,
hsa-miR-7845-5p, hsa-miR-7846-3p, hsa-miR-7847-3p, hsa-miR-7849-3p, hsa-miR-7850-5p, hsa-miR-7852-3p, hsa-miR-7853-5p, hsa-miR-7854-3p, hsa-miR-7855-5p, hsa-miR-7856-5p, hsa-miR-7974, hsa-miR-7977, hsa-miR-7978, hsa-miR-802, hsa-miR-8052, hsa-miR-8053, hsa-miR-8054, hsa-miR-8055, hsa-miR-8056, hsa-miR-8057, hsa-miR-8058, hsa-miR-8059, hsa-miR-8060, hsa-miR-8062, hsa-miR-8063,
hsa-miR-8064, hsa-miR-8065, hsa-miR-8066, hsa-miR-8067, hsa-miR-8068, hsa-miR-8069, hsa-miR-8070, hsa-miR-8071, hsa-miR-8072, hsa-miR-8073, hsa-miR-8075, hsa-miR-8077, hsa-miR-8078, hsa-miR-8080, hsa-miR-8081, hsa-miR-8082, hsa-miR-8084, hsa-miR-8085, hsa-miR-8087, hsa-miR-8088, hsa-miR-8089, hsa-miR-8485, hsa-miR-873-3p, hsa-miR-873-5p, hsa-miR-875-3p,
hsa-miR-875-5p, hsa-miR-876-3p, hsa-miR-876-5p, hsa-miR-877-3p, hsa-miR-877-5p, hsa-miR-885-3p, hsa-miR-885-5p, hsa-miR-887-3p, hsa-miR-887-5p, hsa-miR-888-5p, hsa-miR-889-3p, hsa-miR-889-5p, hsa-miR-891a-3p, hsa-miR-891b, hsa-miR-892b, hsa-miR-892c-3p, hsa-miR-892c-5p, hsa-miR-9-3p, hsa-miR-9-5p, hsa-miR-920, hsa-miR-922, hsa-miR-924, hsa-miR-92a-1-5p, hsa-miR-92a-2-5p, hsa-miR-92a-3p,
hsa-miR-92b-3p, hsa-miR-93-3p, hsa-miR-93-5p, hsa-miR-935, hsa-miR-936, hsa-miR-937-3p, hsa-miR-937-5p, hsa-miR-938, hsa-miR-939-3p, hsa-miR-939-5p, hsa-miR-940, hsa-miR-941, hsa-miR-942-5p, hsa-miR-943, hsa-miR-944, hsa-miR-95-3p, hsa-miR-95-5p, hsa-miR-9500, hsa-miR-96-5p, hsa-miR-98-3p, hsa-miR-98-5p, hsa-miR-99a-5p, hsa-miR-99b-5p
